regulation of establishment of protein localization (GO:0070201)
Drosophila melanogaster, FlyEnrichr library GO Biological Process GeneRIF

Set type: genes linked to the term through PubMed papers that mention both

Genes (18):
- 39019
- BicD (Bicaudal D)
- Cdc42 (Cell division cycle 42)
- Ced-12 (Ced-12)
- Chc (Clathrin heavy chain)
- cno (canoe)
- dsh (dishevelled)
- Egfr (Epidermal growth factor receptor)
- grk (gurken)
- l(2)gl (lethal (2) giant larvae)
- msk (moleskin)
- Nek2 (Nek2)
- par-6 (par-6)
- Rap1 (Rap1 GTPase)
- sktl (skittles)
- sqd (squid)
- Syx1A (Syntaxin 1A)
- vas (vasa)
